protein K6-linked ubiquitination
Mus musculus, Gene Ontology annotations

A protein ubiquitination process in which a polymer of ubiquitin, formed by linkages between lysine residues at position 6 of the ubiquitin monomers, is added to a protein. K6-linked ubiquitination is involved in DNA repair.

Identifier: GO:0085020
Synonyms: protein K6-linked polyubiquitination
Parent terms: is a protein polyubiquitination
Aspect: biological process
Evidence codes: IEA electronic annotation; ISO sequence orthology; ISS sequence or structural similarity

Genes annotated directly (7):
- Ube2d3 (ubiquitin-conjugating enzyme E2D 3): involved in, ISS; ISO
- Rnf4 (ring finger protein 4): involved in, ISS; ISO
- Rnf25 (ring finger protein 25): acts upstream of or within, ISO | involved in, IEA; ISO
- Rnf144a (ring finger protein 144A): involved in, IEA; ISO
- Rnf14 (ring finger protein 14): involved in, IEA; ISO
- Trim21 (tripartite motif-containing 21): involved in, ISO
- Ube2s (ubiquitin-conjugating enzyme E2S): involved in, ISS; ISO

Genes annotated directly: involved in, ISS; IEA; ISO (8):
Bard1, Brca1, Prkn, Rnf6, Rnf8, Ube2j2, Ube2t, Wdr24

Genes annotated directly: acts upstream of or within, ISO (10):
Akt1 Castor1 Gcn1 Mdc1 Prkaa1 Prkaa2 Rnf167 Sesn2 Stambpl1 Ywhag
